CCDC17 (Homo sapiens): relations recorded in curated interaction databases

CCDC17 interacts with ATXN3 (IntAct) [PMID 32814053]; BCAS2 (IntAct/BioGRID) [PMID 32296183]; FGFR3 (IntAct/BioGRID/HPRD) [PMID 16169070]; GOLGA2 (IntAct/BioGRID) [PMID 25416956]; KIAA1328 (IntAct) [PMID 32296183]; KIF1B (IntAct) [PMID 32814053]; KRT16 (IntAct/BioGRID) [PMID 32296183]; KRT31 (IntAct/BioGRID) [PMID 25416956]; KRTAP19-5 (IntAct/BioGRID) [PMID 32296183]; KRTAP6-2 (IntAct/BioGRID) [PMID 32296183]; KRTAP8-1 (IntAct/BioGRID) [PMID 32296183]; MTUS2 (IntAct/BioGRID) [PMID 25416956]; N4BP3 (IntAct/BioGRID) [PMID 32296183]; PRPS1 (IntAct) [PMID 32814053]; TRIM54 (IntAct/BioGRID) [PMID 31391242]; WFS1 (IntAct) [PMID 32814053].